Disease: centronuclear myopathy
Species: Homo sapiens
Database: GenCC gene-disease validity submissions
Identifier: MONDO:0018947

Genes (3):
- MYF6 (myogenic factor 6): limited (autosomal dominant, PanelApp Australia) PMID:11053684
- CCDC78 (coiled-coil domain containing 78): limited (autosomal dominant, ClinGen) PMID:22818856 PMID:25635128
- BIN1 (bridging integrator 1): definitive (autosomal recessive, ClinGen) PMID:9182667 PMID:11711432; limited (autosomal dominant, ClinGen) PMID:9182667 PMID:15483625
